Peptidase C48, SUMO/Sentrin/Ubl1
Homo sapiens, Harmonizome dataset InterPro Predicted Protein Domain Annotations

Link: https://www.ebi.ac.uk/interpro/entry/IPR003653
Set type: protein domain
Association: protein-protein domain associations by sequence similarity to domain signatures
Measurement: association by computational motif search

Genes (7):
- SENP1 (SUMO specific peptidase 1)
- SENP2 (SUMO specific peptidase 2)
- SENP3 (SUMO specific peptidase 3)
- SENP5 (SUMO specific peptidase 5)
- SENP6 (SUMO specific peptidase 6)
- SENP7 (SUMO specific peptidase 7)
- SENP8 (SUMO peptidase family member, NEDD8 specific)
